Organism: Homo sapiens
Source: miEAA, NPInter mature

microRNAs (67):
- hsa-miR-1-3p
- hsa-miR-10b-3p
- hsa-miR-1243
- hsa-miR-1252-5p
- hsa-miR-127-5p
- hsa-miR-130a-3p
- hsa-miR-130b-3p
- hsa-miR-141-3p
- hsa-miR-151a-3p
- hsa-miR-190a-5p
- hsa-miR-190b-5p
- hsa-miR-19b-1-5p
- hsa-miR-200a-5p
- hsa-miR-206
- hsa-miR-2110
- hsa-miR-224-5p
- hsa-miR-2355-5p
- hsa-miR-29a-5p
- hsa-miR-29b-2-5p
- hsa-miR-301a-3p
- hsa-miR-301b-3p
- hsa-miR-302a-3p
- hsa-miR-302b-3p
- hsa-miR-302d-3p
- hsa-miR-302e
- hsa-miR-31-5p
- hsa-miR-3144-3p
- hsa-miR-346
- hsa-miR-3666
- hsa-miR-372-3p
- hsa-miR-373-3p
- hsa-miR-382-5p
- hsa-miR-409-5p
- hsa-miR-422a
- hsa-miR-4295
- hsa-miR-454-3p
- hsa-miR-4782-5p
- hsa-miR-490-3p
- hsa-miR-493-5p
- hsa-miR-494-3p
- hsa-miR-495-3p
- hsa-miR-520a-5p
- hsa-miR-520b-3p
- hsa-miR-520c-3p
- hsa-miR-520d-5p
- hsa-miR-520e-3p
- hsa-miR-520f-3p
- hsa-miR-544a
- hsa-miR-548a-5p
- hsa-miR-548b-3p
- hsa-miR-548c-3p
- hsa-miR-548d-3p
- hsa-miR-548h-5p
- hsa-miR-548i
- hsa-miR-548j-5p
- hsa-miR-548w
- hsa-miR-559
- hsa-miR-5590-3p
- hsa-miR-5688
- hsa-miR-607
- hsa-miR-613
- hsa-miR-6835-3p
- hsa-miR-7-1-3p
- hsa-miR-7-2-3p
- hsa-miR-718
- hsa-miR-873-5p
- hsa-miR-9-5p

microRNA set: NKTR
